Organism: Homo sapiens
Source: MSigDB 2026.2.Hs, GO biological process

Members (9):
- CHMP2A (charged multivesicular body protein 2A)
- VPS4B (vacuolar protein sorting 4 homolog B)
- POC1B (POC1 centriolar protein B)
- CPAP (centrosome assembly and centriole elongation protein)
- CCDC15 (coiled-coil domain containing 15)
- POC5 (POC5 centriolar protein)
- CEP120 (centrosomal protein 120)
- CEP295 (centrosomal protein 295)
- PPP1R35 (protein phosphatase 1 regulatory subunit 35)

Set: GOBP_REGULATION_OF_CENTRIOLE_ELONGATION
regulation of centriole elongation
Exact source: GO:1903722
